Organism: Homo sapiens
Source: Enrichr library Jensen COMPARTMENTS
Set type: proteins located in a subcellular compartment
Resource: http://compartments.jensenlab.org/

Genes (392):
SLC26A2, HSPA2, AGA, LDHC, FUCA1, GRN, ADSL, ALB, POLE2, TYRO3, AKT1, SLC4A8, LMOD1, RPS19, INS, NME3, SLC22A13, CAVIN2, SPOCK1, SLC25A1, MT-CYB, NUDT3, ZFHX4, RPS12, STAT3,
GRIA3, PTCHD3, ADK, AFF2, MPI, KRT23, PTX4, OMA1, MGAM, ARHGEF17, LMX1B, CCDC80, CSAD, PTTG1IP, LAP3, CDSN, MDH1, DET1, EPCAM, NPFFR2, GPSM2, TGM4, PYGL, ADAR, FBP1,
RIBC2, LYPD4, HSP90AA1, CLC, PGM2, TRAPPC11, SERPINA10, GPT, ADA, FES, LTB, FSD1, WAC, ME3, CA7, BDKRB1, GDPGP1, AGL, BRI3, TPI1, CYP24A1, CYP26A1, CIC, NAT8, BDNF-AS,
ANPEP, RPS15, TTPA, ACACA, ITPA, IMPACT, AK2, CACNB4, ITGA6, ALDH1A1, LRRC25, TRARG1, ARPP21, PGD, SPX, ADH1A, PRKG1, SP100, SLC45A3, AMY1C, NLRP4, CTPS1, GREM2, CMPK1, CARS1,
GPI, LSM4, STX8, WDTC1, IQUB, GZMM, BDKRB2, EXT1, RRS1, DELEC1, IRGC, ABCA1, FDXR, CD44, MPG, EBF3, MTERF1, A4GALT, ACP1, HSPB8, PYCR1, PGM1, RPS16, PIGQ, AMY2B,
OR4Q3, FBP2, PEPD, COMMD3, SLC25A3, NOTCH1, KANTR, ALAD, HAGH, SBDS, DLD, LYZ, PBX3, VPS72, UGP2, GBX1, PES1, RPS3, DAZAP2, PTER, HOXC6, LOXL1, IL20RA, HPRT1, PYGM,
WFS1, ENPEP, NALF2, CALM2, SOX2, PRTN3, LRBA, APEX1, PNMA1, UQCRFS1, MYDGF, SHMT1, CD248, MDH2, PNMA6B, XK, NKD1, IGLL5, LDHA, SNORA22, G6PD, AMY1A, OR5AC2, PSENEN, RGL3,
FECH, TFDP3, SNRPB, EPM2A, 5S, MATK, EXOSC1, TGM1, AK3, RPL32, RPS8, BMPR2, RASD2, PGAM2, TXN, NPFFR1, OXA1L, SNORA80E, KNG1, IL19, TP53, PMPCB, ATP5F1E, OPN1SW, DERL1,
ABCG2, PTGIS, CTSC, IDH1, SLC4A4, RHBDF2, HOXD12, SLC35B2, SAMHD1, ME1, NPFF, ACACB, SCN2A, HMBS, OPRM1, ELK4, ETHE1, CLPP, MT-TM, GGPS1, ISCA1, GPT2, CXCR4, PPP2R3C, CRYGD,
GUSB, PDCL, GPX7, PAH, 18S, PRDM10, PGM3, TGM2, SRP54, SND1, GAPDH, HOXA4, ACY1, PKM, CGA, CACNB3, COQ9, MT-TI, MAMLD1, GRIA4, MYMK, GLO1, TNS3, RPL22, AMY1B,
FARP1, SAMM50, RPS2, PDLIM5, GPX5, RBFA, TYRP1, LDHB, CAT, F2, DRAP1, NLE1, AFM, PNPT1, FAAH, TAF2, ZMYM2, AGBL2, CHIC2, CALM3, BARX1, USP21, TGM3, KLHL27, SFTPD,
MT-TG, CLPS, RNH1, POU5F1, DNPH1, RPL12, PGC, YBEY, CHRDL2, TSPO, MAST4, BAG6, KRT75, NOA1, GPR152, APOBEC3G, BFSP2, CACNA2D1, SRI, MTERF4, PYGB, MOXD1, SRR, HSA-MIR-424-5P, ZNF346,
RPL28, CD47, CRYZ, RPS14, ABCA4, TCF15, PROM1, PSEN1, ACKR5, PLUT, SLC6A3, AASDHPPT, RPL14, RPS18, DPP8, RPL36, ERBB2, SNRPA, ENO1, IL20RB, HSPA4, PRDX5, MT4, PRTG, F13B,
ATP5IF1, CA1, NT5C, UMPS, GUK1, SOD1, MYBL1, ADCY5, AK1, ARG2, HNMT, COL2A1, FH, AMY2A, SERPINA1, ATP11A, GRIA1, TRIT1, MSC, PTBP2, FKBP2, NAB1, ABHD16A, HEXA, RPL27,
PGAP3, SCARNA28, GANC, BGLAP, TRS-GCT4, SPMAP2, CYP19A1, HSPD1, YME1L1, RPL23A, EPHA2, PHOSPHO2, CA2, RPL21, IFT80, TIMM8B, EEF1A1, CALM1, ESD, MC4R, CCR10, AKR1C3, SLC16A8, PTS, DECR1,
MMRN2, STEAP2, GSR, NANOG, LOX, OLAH, TRAPPC4, AK4, GPX6, RGL2, HNF1A, EFS, SHMT2, NFYC, RAB15, SORD, IDH2

Gene set: Plastid part
